Gene list: GOMF_TRANSPORTER_REGULATOR_ACTIVITY
Species: Homo sapiens
Database: MSigDB 2026.2.Hs, GO molecular function
Description: transporter regulator activity
Exact source: GO:0141108

Members (202):
BCL2, ATP2B4, TMC7, STIM2, KCNAB2, PDE4D, RRAD, ACE2, GRM3, CACNG8, LRRC26, MICU1, NEDD4, DPP6, COMMD1, FXYD3, DRD2, NALF2, CNIH3, GLRX, STAC, KCNMB1, NHERF1, STIMATE, OSR1,
GPLD1, ATP1B2, CALM1, PACSIN3, FGF13, GSTM2, PDZK1, STOML3, SNF8, CLCN2, PKP2, AMIGO1, WNK4, DRD4, LRRC55, LAMP2, KCNE1, FGF12, CACNG5, NEDD4L, KCNIP2, SCN2B, ANO9, ENSA, FKBP1B,
AGT, CACHD1, FGF11, SCN4B, SNCA, KCNG4, AMBP, CACNG4, KCNB1, PTPN3, KCNIP3, UNC93A, CABP1, KCNS2, KCNMB4, PRKACG, KCNAB1, NALF1, ACTB, RASA1, CAV1, ATP2A3, GPD1L, TMPRSS3, PRKCB,
ATP1B3, GNB1, AKT1, GRM2, BSND, ARFGAP2, CACNB3, GEM, CALM2, KCNS3, FKBP1A, WWP2, GNG2, FXYD4, CACNB1, SGK3, KCNG3, STAC3, TMEM168, SCLT1, PHPT1, HFE, KCNG1, FXYD5, ABCC9,
KCNB2, ADRB2, RANGRF, ITPR1, STAC2, NPY, SUMO1, SCN1B, ANK2, KCNMB3, FLNA, REM2, OXSR1, DLG1, CACNG1, ANKRD36C, KCNE5, PLN, RSC1A1, STX1A, MCUB, SMDT1, CFTR, NHERF4, SCN3B,
FXYD1, KCNV1, CACNB4, KCNE3, KCNF1, CACNG6, YWHAH, ATP2A2, SLC31A2, RASA3, HAMP, CLTRN, SLC5A3, NPY2R, KCNS1, PRKACB, FXYD6, CALM3, SGK2, SGK1, CABP5, CACNG2, PRKACA, FXYD2, CABP4,
FGF14, PDE4B, PRKG1, TMEM237, KCNK2, STOML1, CHP1, KCNG2, KCNIP1, KCNE2, FXYD6P3, HPCAL4, REM1, AKAP9, YWHAE, STIM1, C8orf44-SGK3, RACK1, LRRC38, GRM7, NRXN1, CABP2, KCNAB3, KCNIP4, NRXN2,
STOM, CACNG3, KCNE4, LAMP1, STK39, DPP10, ACTN2, CACNG7, CAMK2D, CAV3, KCNV2, TSPAN13, NOS1, TNNI3, FXYD7, FHL1, ANK3, LRRC52, CHRNA7, ARPP19, WNK3, ATP1B1, PCSK9, KCNMB2, SNTA1,
SLC30A1, SRI
